Organism: Drosophila melanogaster
Source: FlyBase gene groups

Members (5):
- CG5171 (uncharacterized protein)
- fbp (fructose-1,6-bisphosphatase)
- G6P (Glucose-6-Phosphatase)
- Pfrx (6-phosphofructo-2-kinase)
- Tps1 (Trehalose-6-phosphate synthase 1)

Gene group: Carbohydrate phosphatases (CARBP)
Identifier: FBgg0001671
Parent terms: subgroup of Phosphatases (PHOSASE)
